InterPro Predicted Protein Domain Annotations
Organism: Homo sapiens
Source: Harmonizome
Protein domains predicted for gene products based on sequence similarity to known domain signatures

Phosphatidylinositol 3-kinase adaptor-binding (PI3K ABD) domain: PIK3CA, PIK3CB, PIK3CD, PIK3CG
THAP domain-containing protein 8: THAP8
Cysteine and tyrosine-rich protein 1: CYYR1
P40 nucleoprotein, subdomain 1, Borna disease virus: EBLN1, EBLN2
Glial cell line-derived neurotrophic factor receptor: GFRA1, GFRA2, GFRA3, GFRA4
Manganese/iron superoxide dismutase, C-terminal: SOD2
Cytochrome P450, E-class, CYP3A: CYP3A4, CYP3A43, CYP3A5, CYP3A7-CYP3A51P
Ribulose-phosphate binding barrel: RPE, RPEL1, UMPS
Endothelin receptor family: EDNRA, EDNRB
Spermine synthase, animal: SMS
ATPase, F1 complex beta subunit/V1 complex, C-terminal: ATP5F1B, ATP6V1A
Geminin coiled-coil domain-containing protein 1: GMNC
Aldose 1-/Glucose-6-phosphate 1-epimerase: GALM
tRNA methyltransferase TRMD/TRM10-type domain: TRMT10A, TRMT10B, TRMT10C
Tumor protein p53-inducible nuclear protein 2: TP53INP2
Tumour necrosis factor receptor 19-like: RELT
Mad1/Cdc20-bound-Mad2 binding protein: MAD2L1BP
Ribulose-phosphate 3-epimerase-like: RPE, RPEL1
G protein-coupled receptor kinase-interacting protein 1 C term: GIT1, GIT2
Nucleoporin Nup85-like: NUP85
Molybdenum cofactor sulfurase, C-terminal: MTARC1, MTARC2, MOCOS
ATP-dependent helicase, C-terminal: BRIP1, DDX11, ERCC2, RTEL1
Activated CDC42 kinase 1: TNK2
Ciliary BBSome complex subunit 2, C-terminal domain: BBS2
Zinc finger, C2HC-type: KAT7, L3MBTL1, L3MBTL4, MYT1, MYT1L, ST18
Testicular haploid expressed repeat: SPMAP2, SPMAP2L
Haem oxygenase-like, multi-helical: HMOX1, HMOX2
Conserved oligomeric Golgi complex subunit 6: COG6
Nuclear transition protein 1: TNP1
Alpha-2-macroglobulin receptor-associated protein, domain 1: LRPAP1
